Organism: Schizosaccharomyces pombe
Source: Gene Ontology annotations
Aspect: molecular function
Evidence codes: IBA biological aspect of ancestor

Genes annotated directly (1):
- atg6 (beclin family protein): enables, IBA

GO term: phosphatidylinositol 3-kinase binding
Binding to a phosphatidylinositol 3-kinase, any enzyme that catalyzes the addition of a phosphate group to an inositol lipid at the 3' position of the inositol ring.
Identifier: GO:0043548
Synonyms: phosphoinositide 3-kinase binding; PI3K binding
Parent terms: is a protein binding
